Phenotype: budding pattern: abnormal
Species: Candida albicans SC5314
Database: Candida Genome Database phenotype annotations
Description: The pattern with which buds emerge from a mother cell.

Genes whose perturbation gives this phenotype (14):
- BNI1 (formin): null, homozygous diploid, classical genetics, bud site selection is more random than in wild type PMID:16215178; null, homozygous diploid, classical genetics, bud site selection is more random than in wild type PMID:15914538
- BUD2 (Bud2p): null, homozygous diploid, classical genetics, bud selection more random than WT PMID:33051364; null, homozygous diploid, classical genetics, bud site selection is more random than in wild type PMID:16002653
- BUD5 (Ras family guanine nucleotide exchange factor): null, homozygous diploid, classical genetics, bud selection more random than WT PMID:33051364
- CHT3 (Cht3p): null, homozygous diploid, classical genetics, budding is unipolar PMID:16214381
- CLA4 (serine/threonine protein kinase): null, homozygous diploid, classical genetics, bud selection more random than WT PMID:33051364
- INT1 (Int1p): null, homozygous diploid, classical genetics, increased budding in a bipolar pattern, compared to wild type and reintegrant strains, which each sh PMID:11694587
- MYO5 (myosin 5): null, homozygous diploid, classical genetics, bud site selection is more random than in wild type PMID:12455956
- RAX2 (Rax2p): null, homozygous diploid, classical genetics, random bud site selection PMID:23608319
- RSR1 (Ras family GTPase): overexpression, homozygous diploid, classical genetics, bud selection more random than WT PMID:33051364; null, homozygous diploid, classical genetics, bud selection more random than WT PMID:33051364; null, homozygous diploid, classical genetics, bud site selection is more random than in wild type PMID:9308185; 1 more
- RVS161 (amphiphysin-like protein): null, homozygous diploid, classical genetics, bud site selection is more random than in wild type PMID:19596778
- RVS167 (amphiphysin): null, homozygous diploid, classical genetics, bud site selection is more random than in wild type PMID:19596778
- SEC15 (Rab GTPase-binding exocyst subunit): repressible, heterozygous diploid, classical genetics, repressible conditions (glucose media), random budding pattern PMID:27225289
- SPA2 (Spa2p): null, homozygous diploid, classical genetics, bud site selection is more random than in wild type PMID:12940995
- WAL1 (actin-binding protein): null, homozygous diploid, classical genetics PMID:15075276
